Organism: Candida albicans SC5314
Source: Gene Ontology annotations
Aspect: biological process
Evidence codes: IMP mutant phenotype

Genes annotated directly (1):
- SSU1 (Ssu1p): acts upstream of or within, IMP PMID:23417561

Further genes annotated to more specific terms (129):
ACH1 ADA2 ALS1 AQY1 ASC1 ATO5 BMH1 BUD2 CAALFM_C114050CA CAALFM_CR04560CA CAS4 CBK1 CCH1 CCN1 CHS3 CMP1 CPH2 CRK1 CRZ1 CRZ2 CSH3 CTN3 CUP2 DAL81 DDC1
DFG16 DUR1,2 EFG1 FLC2 GCN4 GDA1 GIS2 GPA2 HAP2 HAP43 HAP5 HDA1 HGC1 HGT1 HGT12 HOG1 HYM1 HYS2 INP51 KEM1 KER1 KIC1 KRE5 MDS3 MID1
MNS1 MOB2 MP65 MSB2 MSS11 MVB12 NIK1 NOT4 NRG1 NUP85 OLE1 PBS2 PGA59 PHR1 PMR1 PMT4 PMT6 POL3 POL30 POL32 PSD1 PTC1 PTC8 RAD1 RAD10
RAD14 RAD2 RAD23 RAD52 RAD6 RBR1 RCK2 RFC1 RFC2 RFC3 RFC4 RFC5 RFX2 RGD1 RHR2 RIM101 RIM13 RIM20 RIM21 RIM8 RIM9 RSR1 SEF1 SFL2 SIT4
SKY1 SLN1 SNF2 SNF7 SOG2 SRV2 SSK1 SSK2 SSU81 SSY1 STP2 SUR7 SUV3 SWI1 TCC1 TOP2 TPS2 UBC13 UME6 VPS20 VPS22 VPS23 VPS28 VPS34 VPS36
WSS1 YAK1 YDJ1 YPD1

GO term: cellular response to abiotic stimulus
Any process that results in a change in state or activity of a cell (in terms of movement, secretion, enzyme production, gene expression, etc.) as a result of an abiotic (non-living) stimulus.
Identifier: GO:0071214
Parent terms: is a response to abiotic stimulus; is a cellular response to environmental stimulus
Child terms with annotated genes: cellular response to electrical stimulus (2); cellular response to mechanical stimulus (6); cellular response to pH (82); cellular response to osmotic stress (21); cellular response to radiation (22)
